GO term: smoothened signaling pathway
Species: Mus musculus
Database: Gene Ontology annotations
Description: The series of molecular signals generated as a consequence of activation of the transmembrane protein Smoothened.
Identifier: GO:0007224
Synonyms: hedgehog signaling pathway; smoothened signalling pathway
Parent terms: is a cell surface receptor signaling pathway
Child terms with annotated genes: smoothened signaling pathway involved in ventral spinal cord patterning (1); mesenchymal smoothened signaling pathway involved in prostate gland development (1)
Aspect: biological process
Evidence codes: IBA biological aspect of ancestor; IDA direct assay; IEA electronic annotation; IGI genetic interaction; IMP mutant phenotype; ISO sequence orthology; ISS sequence or structural similarity

Genes annotated directly (91):
- 2700049A03Rik (RIKEN cDNA 2700049A03 gene): involved in, IMP PMID:21750036; IEA
- Akt1 (Akt serine/threonine kinase 1): acts upstream of or within, IMP PMID:31305241
- Arhgap36 (Rho GTPase activating protein 36): acts upstream of or within, IMP PMID:31305241
- Arl13b (ADP-ribosylation factor-like 13B): involved in, IMP PMID:17488627; IMP PMID:21976698
- Arl3 (ADP-ribosylation factor-like 3): acts upstream of or within, IMP (occurs in osteoblast) PMID:21289087
- B9d1 (B9 protein domain 1): acts upstream of or within, IMP PMID:22179047 | involved in, IMP PMID:22179047
- Bbs7 (Bardet-Biedl syndrome 7): acts upstream of or within, IGI with Ift88 (occurs in fibroblast) PMID:22228099
- Boc (BOC cell adhesion associated, oncogene regulated): acts upstream of or within, IDA PMID:16647303
- Cc2d2a (coiled-coil and C2 domain containing 2A): acts upstream of or within, IMP PMID:22179047; IMP (occurs in neural tube) PMID:24947469 | involved in, IMP PMID:22179047
- Cdon (cell adhesion associated, oncogene regulated): acts upstream of or within, IGI with Shh PMID:16647304; ISO | involved in, IEA; ISO
- Cfap410 (cilia and flagella associated protein 410): acts upstream of or within, IMP (occurs in osteoblast) PMID:21289087
- Chrd (chordin): involved in, IGI with Nog (part of forebrain development) PMID:12397106; IGI with Chrd (part of forebrain development) PMID:12397106
- Cnpy4 (canopy FGF signaling regulator 4): acts upstream of or within, IMP PMID:35504891
- Cpap (centrosome assembly and centriole elongation protein): acts upstream of or within, IMP PMID:24706806
- Cplane2 (ciliogenesis and planar polarity effector 2): acts upstream of or within, IMP PMID:29038301
- Dhh (desert hedgehog): acts upstream of or within, IDA PMID:25639508 | involved in, ISS; IBA; IEA; ISO
- Dzip1 (DAZ interacting protein 1): acts upstream of or within, IMP (occurs in embryo) PMID:23955340
- Dzip1l (DAZ interacting protein 1-like): acts upstream of or within, IMP PMID:29487109
- Enpp1 (ectonucleotide pyrophosphatase/phosphodiesterase 1): involved in, IMP (part of bone development) PMID:32980560
- Evc (EvC ciliary complex subunit 1): involved in, IEA
- Evc2 (EvC ciliary complex subunit 2): involved in, IMP PMID:21356043; IEA
- Ext1 (exostosin glycosyltransferase 1): acts upstream of or within, IMP (part of skin development) PMID:25053416; IMP (part of lung development) PMID:28859094; IMP (part of chondrocyte differentiation involved in endochondral bone morphogenesis) PMID:29545125; IMP (part of stomach development) PMID:29700203
- Fkbp8 (FK506 binding protein 8): acts upstream of or within, IGI with Shh PMID:15105374; IMP PMID:15105374
- Foxf1 (forkhead box F1): acts upstream of or within, IDA (occurs in lung) PMID:11493558
- Gli1 (GLI-Kruppel family member GLI1): acts upstream of or within, IGI with Gli2 (part of regulation of cerebellar granule cell precursor proliferation; occurs in granule cell; occurs in cerebellum) PMID:16571625; IGI with Gli2 (occurs in retina) PMID:18449196; IDA (occurs in retina) PMID:19124651; IDA PMID:23201751; 1 more | involved in, IMP PMID:10725236; IDA PMID:17442700; IDA PMID:19015273; IDA PMID:20956384; 3 more
- Gli2 (GLI-Kruppel family member GLI2): acts upstream of or within, IGI with Gli3 (part of ventral spinal cord interneuron specification; occurs in interneuron; occurs in future spinal cord) PMID:15215207; IGI with Gli1 (part of regulation of cerebellar granule cell precursor proliferation; occurs in granule cell; occurs in cerebellum) PMID:16571625; IMP (part of regulation of cerebellar granule cell precursor proliferation; occurs in granule cell; occurs in cerebellum) PMID:16571625; IGI with Gli3 (part of dorsal/ventral neural tube patterning) PMID:17395647; 4 more | involved in, IMP PMID:10725236; IDA PMID:20956384; IMP PMID:9655799; IMP PMID:9731531; 3 more
- Gli3 (GLI-Kruppel family member GLI3): acts upstream of or within, IGI with Smo (occurs in neural tube) PMID:12435628; IGI with Gli2 (part of spinal cord motor neuron cell fate specification; occurs in motor neuron; occurs in future spinal cord) PMID:15215207; IGI with Gli2 (part of ventral spinal cord interneuron specification; occurs in interneuron; occurs in future spinal cord) PMID:15215207; IGI with Ihh (occurs in forelimb) PMID:16284117; 8 more | involved in, IDA PMID:20956384; IGI with Zic3 PMID:22234993; IBA; IEA; 1 more
- Gm16364 (predicted gene 16364): acts upstream of or within, IDA PMID:34750570
- Gpc2 (glypican 2 cerebroglycan): involved in, IBA; ISO; IEA
- Hes1 (hes family bHLH transcription factor 1): acts upstream of or within, IDA (occurs in retina) PMID:19124651
- Hes5 (hes family bHLH transcription factor 5): acts upstream of or within, IDA (occurs in retina) PMID:19124651
- Hhat (hedgehog acyltransferase): acts upstream of or within, IMP PMID:15075292
- Hhipl1 (hedgehog interacting protein-like 1): acts upstream of or within, IMP PMID:31163988
- Hipk1 (homeodomain interacting protein kinase 1): acts upstream of or within, IGI with Hipk2 (occurs in mesodermal cell; occurs in trunk paraxial mesenchyme) PMID:16537918 | involved in, IBA
- Hipk2 (homeodomain interacting protein kinase 2): acts upstream of or within, IGI with Hipk2 (occurs in mesodermal cell; occurs in trunk paraxial mesenchyme) PMID:16537918 | involved in, IBA
- Hspg2 (perlecan (heparan sulfate proteoglycan 2)): involved in, ISO
- Ift122 (intraflagellar transport 122): acts upstream of or within, IGI with Wdr19 (part of dorsal/ventral neural tube patterning; occurs in neural tube) PMID:22689656
- Ift172 (intraflagellar transport 172): involved in, IMP PMID:11062270
- Ift20 (intraflagellar transport 20): acts upstream of or within, IMP (occurs in embryonic stem cell) PMID:19654211
- Ift25 (intraflagellar transport 25): involved in, IMP PMID:22595669; IBA
- Ift27 (intraflagellar transport 27): involved in, IMP PMID:25446516
- Ift38 (intraflagellar transport 38): acts upstream of or within, IMP (occurs in embryo) PMID:23351563; IMP (occurs in floor plate) PMID:23351563; IGI with Ptch1 (occurs in embryo) PMID:23742838
- Ift46 (intraflagellar transport 46): acts upstream of or within, IMP (occurs in osteoblast) PMID:21289087
- Ift52 (intraflagellar transport 52): acts upstream of or within, IMP (occurs in limb) PMID:15930098
- Ift56 (intraflagellar transport 56): involved in, IMP PMID:25340710; IMP PMID:28264835
- Ift57 (intraflagellar transport 57): acts upstream of or within, IMP (occurs in embryo) PMID:17027958
- Ift80 (intraflagellar transport 80): acts upstream of or within, IMP PMID:21227999; IMP (occurs in chondrocyte) PMID:23333501; IMP (occurs in preosteoblast) PMID:26996322; IMP PMID:30683845; 1 more
- Ift88 (intraflagellar transport 88): acts upstream of or within, IGI with Shh (occurs in limb) PMID:15930098; IMP (occurs in limb) PMID:15930098; IMP PMID:19036983; IMP (occurs in embryonic stem cell) PMID:19654211; 2 more
- Ihh (Indian hedgehog): acts upstream of or within, IGI with Gpc3 PMID:19590577; IDA PMID:25639508 | involved in, IMP PMID:11517919; ISS; IBA; IEA; 1 more
- Iqub (IQ motif and ubiquitin domain containing): acts upstream of or within, IMP (occurs in osteoblast) PMID:21289087
- Kif3a (kinesin family member 3A): acts upstream of or within, IMP (occurs in dentate gyrus) PMID:18297065; IMP PMID:19286674 | involved in, IMP PMID:27793670
- Lrp2 (low density lipoprotein receptor-related protein 2): acts upstream of or within, IDA PMID:34463328; IMP PMID:34463328
- Megf8 (multiple EGF-like-domains 8): acts upstream of or within, IMP PMID:32966817
- Mgrn1 (mahogunin, ring finger 1): acts upstream of or within, IMP PMID:32966817 | involved in, IBA
- Mks1 (MKS transition zone complex subunit 1): acts upstream of or within, IMP (part of regulation of secondary heart field cardioblast proliferation; occurs in secondary heart field) PMID:27340223; IMP (occurs in secondary heart field) PMID:27340223
- Mosmo (modulator of smoothened): acts upstream of or within, IMP PMID:34486668
- Ndp (Norrie disease (pseudoglioma) (human)): acts upstream of or within, IDA PMID:23201751
- Nkx2-2 (NK2 homeobox 2): acts upstream of or within, IDA (occurs in neural tube) PMID:18590716
- Nkx6-1 (NK6 homeobox 1): acts upstream of or within, IDA (occurs in neural tube) PMID:18590716
- Nog (noggin): involved in, IGI with Nog (part of forebrain development) PMID:12397106; IGI with Chrd (part of forebrain development) PMID:12397106
- Nsdhl (NAD(P) dependent steroid dehydrogenase-like): acts upstream of or within, IGI with Ptch1 PMID:17028112
- Pax6 (paired box 6): acts upstream of or within, IDA (occurs in neural tube) PMID:18590716
- Pdx1 (pancreatic and duodenal homeobox 1): involved in, ISO; IEA
- Pkd2l1 (polycystic kidney disease 2-like 1): involved in, IMP PMID:24336288
- Ptpdc1 (protein tyrosine phosphatase domain containing 1): acts upstream of or within, IMP PMID:21289087
- Pttg1 (pituitary tumor-transforming gene 1): acts upstream of or within, IDA PMID:34463328
- Ro60 (Ro60, Y RNA binding protein): acts upstream of or within, IMP (occurs in osteoblast) PMID:21289087
- Ror2 (receptor tyrosine kinase-like orphan receptor 2): acts upstream of or within, IMP PMID:20660756
- Septin2 (septin 2): involved in, IMP PMID:20558667
- Shh (sonic hedgehog signaling molecule): acts upstream of or within, IMP (has input Ptch1) PMID:10340755; IMP (has input Gli1) PMID:10340755; IDA (part of regulation of cerebellar granule cell precursor proliferation; occurs in granule cell; occurs in cerebellum) PMID:10375501; IMP (part of regulation of cerebellar granule cell precursor proliferation; occurs in granule cell; occurs in cerebellum) PMID:10375501; 6 more | involved in, IMP PMID:11517919; IBA; IEA; ISO
- Slitrk4 (SLIT and NTRK-like family, member 4): acts upstream of or within, IMP PMID:38736483
- Smo (smoothened, frizzled class receptor): acts upstream of or within, IMP PMID:15107405; IMP PMID:16136078; IMP (part of regulation of cerebellar granule cell precursor proliferation; occurs in granule cell; occurs in cerebellum) PMID:16571625; IGI with Gli3 (occurs in optic cup) PMID:17043310; 7 more | involved in, IMP PMID:11517919; IDA PMID:12192414; IDA PMID:16707575; IDA PMID:17200122; 15 more
- Stil (Scl/Tal1 interrupting locus): acts upstream of or within, IMP (occurs in embryo) PMID:10385121 | involved in, IBA
- Stk36 (serine/threonine kinase 36): involved in, IDA PMID:18600476; IBA; IEA; ISO
- Sufu (SUFU negative regulator of hedgehog signaling): acts upstream of negative effect, IMP PMID:29487109 | acts upstream of or within, IMP (part of spinal cord motor neuron cell fate specification; occurs in motor neuron; occurs in neural tube) PMID:19684112; IMP (part of ventral spinal cord interneuron specification; occurs in interneuron; occurs in neural tube) PMID:19684112
- Tbc1d32 (TBC1 domain family, member 32): acts upstream of or within, IGI with Gli2 (part of dorsal/ventral neural tube patterning) PMID:20159594; IGI with Gli3 (part of dorsal/ventral neural tube patterning) PMID:20159594; IMP PMID:20159594
- Tctn2 (tectonic family member 2): involved in, IMP PMID:21565611; IBA
- Tctn3 (tectonic family member 3): involved in, IBA; IEA; ISO
- Tgfbr2 (transforming growth factor, beta receptor II): acts upstream of or within, IMP (occurs in lung) PMID:18990706
- Tmem17 (transmembrane protein 17): acts upstream of or within, IMP PMID:22179047 | involved in, IMP PMID:22179047
- Tmem231 (transmembrane protein 231): acts upstream of or within, IMP PMID:22179047 | involved in, IMP PMID:22179047
- Ttbk2 (tau tubulin kinase 2): involved in, IMP PMID:23141541
- Ttc21b (tetratricopeptide repeat domain 21B): acts upstream of or within, IMP (occurs in embryo) PMID:18327258; IMP (occurs in Bergmann glial cell) PMID:29615573
- Tuba1a (tubulin, alpha 1A): involved in, IDA PMID:27793670
- Tulp3 (TUB like protein 3): acts upstream of or within, IMP (part of dorsal/ventral neural tube patterning; occurs in neural tube) PMID:19223390
- Ulk4 (unc-51-like kinase 4): acts upstream of or within, IDA PMID:34463328
- Wdpcp (WD repeat containing planar cell polarity effector): acts upstream of or within, IMP PMID:24302887
- Wdr19 (WD repeat domain 19): acts upstream of or within, IMP PMID:22228095; IGI with Ift122 (part of dorsal/ventral neural tube patterning; occurs in neural tube) PMID:22689656; IMP (part of dorsal/ventral neural tube patterning; occurs in neural tube) PMID:22689656
- Wnt10b (WNT family member 10B): acts upstream of or within, IDA (occurs in fungiform papillae) PMID:17284610
- Zfp423 (zinc finger protein 423): acts upstream of or within, IMP (part of regulation of cerebellar granule cell precursor proliferation) PMID:27727273
- Zic3 (zinc finger protein of the cerebellum 3): involved in, IGI with Gli3 PMID:22234993

Genes annotated directly: involved in, IEA; ISO (4):
- Ulk3 (unc-51-like kinase 3)
- Ptchd1 (patched domain containing 1)
- Dyrk2 (dual-specificity tyrosine phosphorylation regulated kinase 2)
- Map3k10 (mitogen-activated protein kinase kinase kinase 10)

Genes annotated directly: involved in, IBA (5):
Disp1 Disp2 Scube1 Scube2 Scube3
